Organism: Homo sapiens
Source: Gene Ontology annotations (part 2 of 2)
Aspect: cellular component
Further genes annotated only to more specific terms: 456
Evidence codes: EXP inferred from experiment; HDA high-throughput direct assay; IBA biological aspect of ancestor; IC inferred by curator; IDA direct assay; IEA electronic annotation; IMP mutant phenotype; IPI physical interaction; ISS sequence or structural similarity; NAS non-traceable author statement; TAS traceable author statement

Genes annotated directly, continued:
- STK25: colocalizes with, IDA PMID:22652780 | located in, IEA
- STK26 (serine/threonine kinase 26): is active in, IBA | located in, IDA; IDA PMID:15037601; IDA PMID:22291017; IDA PMID:27807006; 1 more
- STRN3 (striatin 3): located in, IDA PMID:11251078
- STS: located in, TAS PMID:2668275
- STX16: located in, IDA PMID:9464276; IDA PMID:9587053; IEA
- STX5: located in, IDA; IDA PMID:15215310; IDA PMID:16081076; IDA PMID:9464276
- STX6: located in, IDA; IDA PMID:19224922; IDA PMID:23818989; IEA
- SYAP1: is active in, IBA | located in, IDA; ISS; IEA
- SYNE1: located in, IDA PMID:12808039; IEA
- SYNRG: located in, TAS PMID:10477754; IEA
- TANGO2: is active in, IBA | located in, IDA PMID:26805781; IEA
- TGDS: is active in, IDA PMID:40836090 | located in, IEA
- TGM4: located in, IDA PMID:20569004
- TGOLN2: located in, IDA; IDA PMID:22797923; IDA PMID:27435297; IEA
- TIMM50: is active in, IDA PMID:32848200
- TLR1: located in, IDA PMID:16880211; IEA
- TLR2: located in, IDA PMID:16880211
- TLR6: located in, IDA PMID:16880211; IEA
- TM9SF2: located in, IDA PMID:28404855; IDA PMID:30481169
- TM9SF4: located in, IDA PMID:25999474; IEA
- TMBIM1: is active in, IBA | located in, IDA PMID:21107705
- TMC6: located in, IDA PMID:18158319
- TMC8: located in, IDA PMID:18158319
- TMED1: is active in, IBA | located in, IDA PMID:12237308; IEA
- TMED10: is active in, IBA | located in, IDA; IDA PMID:12237308; IEA
- TMED2: is active in, IBA; IEA | located in, IDA PMID:12237308; IDA PMID:30540941; IEA
- TMED3: is active in, IBA | located in, IDA; IDA PMID:12237308; IEA
- TMED7: is active in, IBA | located in, IDA PMID:12237308; IEA
- TMED9: is active in, IBA | located in, IDA PMID:12237308; IEA
- TMEM115: located in, IDA; IDA (part of epithelial cell) PMID:17973242
- TMEM165: is active in, IBA | located in, IDA; IDA PMID:22683087
- TMEM167A: is active in, IBA | located in, IDA PMID:19942856
- TMEM167B: located in, IDA PMID:19942856
- TMEM209: located in, EXP PMID:22719065; IEA
- TMEM87A: is active in, IBA | located in, IDA; IDA PMID:32228863
- TNFRSF10A (TNF receptor superfamily member 10a): located in, IDA PMID:22240897
- TNKS (tankyrase): located in, IDA PMID:22864114
- TPP1 (tripeptidyl peptidase 1): located in, IDA PMID:17237713
- TRAPPC11: located in, IDA PMID:27862579; IEA
- TRIM3: is active in, IDA PMID:32878999 | located in, IEA
- TRIM7: located in, EXP PMID:32641828; IEA
- TRPM4: located in, IDA PMID:19945433; IEA
- TSC2: located in, IDA PMID:8806680
- TXNDC8: is active in, IBA | located in, IDA (part of spermatid) PMID:15181017; IEA
- UBA5: located in, EXP PMID:26872069; IEA
- UNC13B: located in, IDA (part of kidney cell) PMID:10233166; IDA PMID:16138900
- USP32: is active in, IDA PMID:36476874; IBA | located in, IDA; IDA PMID:20549504
- USP33: located in, IDA; EXP PMID:21801292; IDA PMID:21801292; IEA
- UXS1: is active in, IDA PMID:40836090
- VAMP4: located in, IDA PMID:23677696; IEA
- VAPB: located in, IDA PMID:16227268
- VCAM1: located in, IDA PMID:23474851
- VEGFA: located in, EXP PMID:11731620; IEA
- VIPAS39: located in, IDA PMID:27435297
- VPS33B: located in, IDA PMID:27435297
- VPS51: located in, IDA PMID:20685960; IEA
- VPS52 (VPS52 subunit of GARP complex): located in, IDA PMID:15878329; IEA
- VPS53: located in, IDA; IDA PMID:15878329; IEA
- VPS54: located in, IDA; IDA PMID:15878329; IEA
- VTI1A: is active in, IBA | located in, IDA PMID:19224922; IEA
- VTI1B (vesicle transport through interaction with t-SNAREs 1B): is active in, IBA | located in, IDA; IDA PMID:19224922
- WLS: located in, IDA PMID:16678095; IEA
- WWOX: located in, IDA PMID:15064722; IDA PMID:30285739; IEA
- XYLT1: is active in, IDA PMID:16569644
- XYLT2: located in, IDA PMID:16569644
- YES1: located in, IDA PMID:20605918
- YIF1B: located in, IDA; IDA PMID:26077767; IEA
- YKT6: is active in, IBA | located in, IDA PMID:15215310
- ZDHHC1: is active in, IBA | located in, IDA PMID:25299331; IEA
- ZDHHC12 (zDHHC palmitoyltransferase 12): is active in, IBA | located in, IDA PMID:16647879; IEA
- ZDHHC15: is active in, IBA | located in, IDA PMID:16647879; IEA
- ZDHHC17: located in, IDA; IDA PMID:16647879; IEA
- ZDHHC18: is active in, IDA PMID:35438208; IBA | located in, IDA; IDA PMID:16647879
- ZDHHC2: is active in, IBA | located in, IDA PMID:16647879; IDA PMID:18508921; IDA PMID:22034844
- ZDHHC21 (zDHHC palmitoyltransferase 21): is active in, IBA | located in, IDA PMID:22031296; IEA
- ZDHHC22: is active in, IBA | located in, IDA PMID:16647879
- ZDHHC3: is active in, IDA PMID:27613864; TAS PMID:27613864; IDA PMID:38169466; IBA | located in, IDA PMID:16647879; IDA PMID:19001095; IDA PMID:21926431; IEA
- ZDHHC4: is active in, IBA | located in, IDA PMID:16647879
- ZDHHC7: is active in, IBA | located in, IDA; IDA PMID:16647879; IDA PMID:22031296; IEA
- ZDHHC8: is active in, IBA | located in, IDA PMID:16647879
- ZDHHC9: is active in, IBA | located in, IDA; IDA PMID:16647879; IDA PMID:27481942
- ZFYVE1: located in, EXP PMID:11024279; EXP PMID:11739631; IDA PMID:25876663; IEA

Genes annotated directly: located in, IEA (261):
A0A1B0GVY7 A0A1W2PRN1 A0AAG2TTZ7 A0AAG2TUQ4 A0AAG2TWJ7 ABCA1 AIMP1 ANGPTL3 AP1M1 AP1M2 AP1S3 AP3B2 AP3M1 AP3M2 AP3S1 AP3S2 AP4B1 AP4E1 AP4M1 AP4S1 APOA5 AQP2 ARCN1 ARF1 ARF3
ARFGAP1 ATP11B ATP2C2 ATP9B AZIN2 B4GALNT2 BAIAP3 BCL9 BECN1 BEND5 BET1 BMP1 C17orf75 CABP7 CALN1 CAPN8 CBLN3 CBY1 CCDC186 CCDC88B CERK CHAC1 CHIC2 CHST11 CHST12
CHST13 CHST14 CHST8 CHST9 CIB1 CIMAP3 CLVS1 CLVS2 CNST COL26A1 COPA COPB2 COPG2 COQ6 CPTP CRACR2A CREG2 CRELD2 CUBN DDHD2 DIPK2A DYNLT1 EIPR1 ELAPOR1 EMID1
ERGIC3 ESR1 EXOC3 FAM91A1 FAT2 FER1L6 FES FGF22 FGF7 FGFR2 FIBIN FUT3 FZD5 FZD8 GABARAP GDI1 GDI2 GFRA1 GFY GGNBP1 GNAI3 GOLGA6A GOLGA6B GOLGA6C GOLGA6D
GOLGA6L7 GOLGA8A GOLGA8B GOLGA8CP GOLGA8DP GOLGA8F GOLGA8G GOLGA8H GOLGA8IP GOLGA8J GOLGA8K GOLGA8M GOLGA8N GOLGA8O GOLGA8Q GOLGA8R GOLGA8S GOLGA8T GSAP HCK HLA-DPA1 HLA-DPB1 HLA-DQA1 HLA-DQA2 HLA-DQB1
HLA-DQB2 HLA-DRB4 HLA-DRB5 HOOK2 ITGA5 JAKMIP3 KDELR2 KDELR3 KIF20A KIFAP3 LGR5 LLGL1 LMAN1 LOC124907502 LRP2 M6PR MAP6 MAP6D1 MARCHF1 MCFD2 MMP24 MSLN MTUS1 MYH9 NAGPA
NCOA7 NPC1 NSG1 NTN3 OCRL OLFM3 OSBPL10 OTOF OXR1 PACS1 PARP12 PCSK1N PCSK6 PCSK7 PERP PHETA1 PHETA2 PHEX PHTF1 PI4K2A PIK3C2A PLA2G5 PLD4 PLD6 PLEKHA8
PLK3 PRKD2 PRKG1 PTGFRN RAB11FIP3 RAB14 RAB21 RAB30 RAB32 RAB38 RAPSN RELCH RETREG1 RGPD1 RGPD2 RGPD3 RGPD4 RGPD5 RGPD8 RNF122 RNF183 RP2 SCAMP1 SCAMP5 SCYL2
SEC22B SELENOM SERINC3 SERINC5 SGSM1 SH3RF1 SLC11A2 SLC1A6 SLC24A5 SLC39A7 SLC39A9 SLC9A7 SLC9A8 SMPD3 SNX1 SNX32 SNX9 SOD3 SOST SPG21 STC2 STING1 STMN2 STMN4 SULF1
SULF2 SYNDIG1L SYT1 SYT11 SYT4 TCP1 TEPSIN TICAM2 TMEM230 TMEM45B TMEM79 TRAPPC1 TRAPPC10 TRAPPC2L TRAPPC3 TRAPPC3L TRAPPC5 TRAPPC6A TRAPPC6B TRAPPC8 TRAPPC9 TRIP10 TSNAX TVP23A UBXN2B
UNC50 USP6NL UST VAMP5 VPS13B VPS41 WDR11 WHAMM YIPF6 YIPF7 ZDHHC13

Genes annotated directly: located in, IDA (88):
- ACBD3 (acyl-CoA binding domain containing 3)
- AFTPH (aftiphilin)
- AGTRAP (angiotensin II receptor associated protein)
- AHSG (alpha 2-HS glycoprotein)
- APBA2 (amyloid beta precursor protein binding family A member 2)
- APOH (apolipoprotein H)
- ARFGAP2 (ARF GTPase activating protein 2)
- ARFGAP3 (ARF GTPase activating protein 3)
- ARHGAP32 (Rho GTPase activating protein 32)
- B2M (beta-2-microglobulin)
- BSDC1 (BSD domain containing 1)
- CANT1 (calcium activated nucleotidase 1)
- CCAR1 (cell division cycle and apoptosis regulator 1)
- CCNB2 (cyclin B2)
- CCNI (cyclin I)
- CD1E (CD1e molecule)
- CLSPN (claspin)
- COG8
- COPE (coat protein complex I subunit epsilon)
- CUX1 (cut like homeobox 1)
- CXCL14 (C-X-C motif chemokine ligand 14)
- CYB5R2 (cytochrome b5 reductase 2)
- DENND4C (DENN domain containing 4C)
- DHX58 (DExH-box helicase 58)
- DKK2 (dickkopf Wnt signaling pathway inhibitor 2)
- DRAM2 (DNA damage regulated autophagy modulator 2)
- EFHD1 (EF-hand domain family member D1)
- EGFR (epidermal growth factor receptor)
- FAM114A1 (family with sequence similarity 114 member A1)
- FAM241A (family with sequence similarity 241 member A)
- FAM3C (FAM3 metabolism regulating signaling molecule C)
- FEM1A (fem-1 homolog A)
- GBP4 (guanylate binding protein 4)
- GCNT4 (glucosaminyl (N-acetyl) transferase 4)
- GDF15 (growth differentiation factor 15)
- GOLM2
- GPSM1 (G protein signaling modulator 1)
- HFM1 (helicase for meiosis 1)
- IFT74 (intraflagellar transport 74)
- IL17RD (interleukin 17 receptor D)
- LACTB2 (lactamase beta 2)
- LAX1 (lymphocyte transmembrane adaptor 1)
- LRRC4 (leucine rich repeat containing 4)
- LTBR (lymphotoxin beta receptor)
- LYZ (lysozyme)
- MAN1A1 (mannosidase alpha class 1A member 1)
- MAN1A2 (mannosidase alpha class 1A member 2)
- MANEA (mannosidase endo-alpha)
- MASP2 (MBL associated serine protease 2)
- MBOAT4 (membrane bound ghrelin O-acyltransferase MBOAT4)
- MGAT2 (alpha-1,6-mannosyl-glycoprotein 2-beta-N-acetylglucosaminyltransferase)
- MPPE1 (metallophosphoesterase 1)
- MTOR (mechanistic target of rapamycin kinase)
- NDRG2 (NDRG family member 2)
- NMT2 (N-myristoyltransferase 2)
- NPY (neuropeptide Y)
- NUDT18 (nudix hydrolase 18)
- OPALIN (oligodendrocytic myelin paranodal and inner loop protein)
- PDXDC1 (pyridoxal dependent decarboxylase domain containing 1)
- PEX5 (peroxisomal biogenesis factor 5)
- POF1B (POF1B actin binding protein)
- PRKCD (protein kinase C delta)
- QSOX1 (quiescin sulfhydryl oxidase 1)
- QSOX2 (quiescin sulfhydryl oxidase 2)
- RFK (riboflavin kinase)
- RNF125 (ring finger protein 125)
- RNF24 (ring finger protein 24)
- S100A3 (S100 calcium binding protein A3)
- SART1 (spliceosome associated factor 1, recruiter of U4/U6.U5 tri-snRNP)
- SCLY (selenocysteine lyase)
- SEC16A (SEC16 homolog A, endoplasmic reticulum export factor)
- SGSM3 (small G protein signaling modulator 3)
- SLC35C1 (solute carrier family 35 member C1)
- SLC35E1 (solute carrier family 35 member E1)
- SLC35G2 (solute carrier family 35 member G2)
- SLC38A10 (solute carrier family 38 member 10)
- SLC6A4 (solute carrier family 6 member 4)
- SPINT2 (serine peptidase inhibitor, Kunitz type 2)
- SPP1 (secreted phosphoprotein 1)
- ST8SIA3 (ST8 alpha-N-acetyl-neuraminide alpha-2,8-sialyltransferase 3)
- STX12 (syntaxin 12)
- SURF4 (surfeit 4)
- TMBIM4 (transmembrane BAX inhibitor motif containing 4)
- TMEM130 (transmembrane protein 130)
- TMEM43 (transmembrane protein 43)
- USO1 (USO1 vesicle transport factor)
- VGF (VGF nerve growth factor inducible)
- YIF1A (Yip1 interacting factor homolog A, membrane trafficking protein)

Genes annotated directly: is active in, IBA (81):
- A3GALT2 (alpha 1,3-galactosyltransferase 2)
- AKR7A3 (aldo-keto reductase family 7 member A3)
- AKR7L (aldo-keto reductase family 7 like (gene/pseudogene))
- B4GALNT4 (beta-1,4-N-acetyl-galactosaminyltransferase 4)
- B4GALT6 (beta-1,4-galactosyltransferase 6)
- CDC50B (cell division cycle 50 P4-ATPase accessory subunit B)
- CDIPT (CDP-diacylglycerol--inositol 3-phosphatidyltransferase)
- CEPT1 (choline/ethanolamine phosphotransferase 1)
- CHPT1 (choline phosphotransferase 1)
- ENTPD4 (ectonucleoside triphosphate diphosphohydrolase 4)
- ENTPD7 (ectonucleoside triphosphate diphosphohydrolase 7)
- EXTL1 (exostosin like glycosyltransferase 1)
- GALNT10 (polypeptide N-acetylgalactosaminyltransferase 10)
- GALNT12 (polypeptide N-acetylgalactosaminyltransferase 12)
- GALNT13 (polypeptide N-acetylgalactosaminyltransferase 13)
- GALNT14 (polypeptide N-acetylgalactosaminyltransferase 14)
- GALNT15 (polypeptide N-acetylgalactosaminyltransferase 15)
- GALNT16 (polypeptide N-acetylgalactosaminyltransferase 16)
- GALNT17 (polypeptide N-acetylgalactosaminyltransferase 17)
- GALNT18 (polypeptide N-acetylgalactosaminyltransferase 18)
- GALNT5 (polypeptide N-acetylgalactosaminyltransferase 5)
- GALNT7 (polypeptide N-acetylgalactosaminyltransferase 7)
- GALNT8 (polypeptide N-acetylgalactosaminyltransferase 8)
- GALNT9 (polypeptide N-acetylgalactosaminyltransferase 9)
- GALNTL5 (polypeptide N-acetylgalactosaminyltransferase like 5)
- GALNTL6 (polypeptide N-acetylgalactosaminyltransferase like 6)
- GBGT1 (globoside alpha-1,3-N-acetylgalactosaminyltransferase 1 (FORS blood group))
- GLT6D1 (glycosyltransferase 6 domain containing 1)
- GLT8D1 (glycosyltransferase 8 domain containing 1)
- GLT8D2 (glycosyltransferase 8 domain containing 2)
- HEATR5A (HEAT repeat containing 5A)
- IFT27 (intraflagellar transport 27)
- INPP5E (inositol polyphosphate-5-phosphatase E)
- ITM2A (integral membrane protein 2A)
- LARGE2 (LARGE xylosyl- and glucuronyltransferase 2)
- MANSC1 (MANSC domain containing 1)
- MBTPS1 (membrane bound transcription factor peptidase, site 1)
- MGAT1 (alpha-1,3-mannosyl-glycoprotein 2-beta-N-acetylglucosaminyltransferase)
- NDFIP1 (Nedd4 family interacting protein 1)
- NDST3 (N-deacetylase and N-sulfotransferase 3)
- NDST4 (N-deacetylase and N-sulfotransferase 4)
- PLOD1 (procollagen-lysine,2-oxoglutarate 5-dioxygenase 1)
- PLOD2 (procollagen-lysine,2-oxoglutarate 5-dioxygenase 2)
- RAB11B (RAB11B, member RAS oncogene family)
- RAB19 (RAB19, member RAS oncogene family)
- RAB1C (RAB1C, member RAS oncogene family (pseudogene))
- RAB25 (RAB25, member RAS oncogene family)
- RAB26 (RAB26, member RAS oncogene family)
- RAB33A (RAB33A, member RAS oncogene family)
- RAB37 (RAB37, member RAS oncogene family)
- RAB6C (RAB6C, member RAS oncogene family)
- RAB6D (RAB6D, member RAS oncogene family)
- RNF133 (ring finger protein 133)
- RNF148 (ring finger protein 148)
- RNF149 (ring finger protein 149)
- SEC23IP (SEC23 interacting protein)
- SELENOH (selenoprotein H)
- SELENOI (selenoprotein I)
- SELENOK (selenoprotein K)
- SORCS1 (sortilin related VPS10 domain containing receptor 1)
- ST6GAL1 (ST6 beta-galactoside alpha-2,6-sialyltransferase 1)
- ST6GAL2 (ST6 beta-galactoside alpha-2,6-sialyltransferase 2)
- TBC1D1 (TBC1 domain family member 1)
- TBC1D22A (TBC1 domain family member 22A)
- TBC1D22B (TBC1 domain family member 22B)
- TBC1D4 (TBC1 domain family member 4)
- TBC1D5 (TBC1 domain family member 5)
- TMED4 (transmembrane p24 trafficking protein 4)
- TMED6 (transmembrane p24 trafficking protein 6)
- TMEM87B (transmembrane protein 87B)
- TPST2 (tyrosylprotein sulfotransferase 2)
- USP6 (ubiquitin specific peptidase 6)
- WDR77 (WD repeat domain 77)
- ZDHHC11 (zDHHC palmitoyltransferase 11)
- ZDHHC11B (zDHHC palmitoyltransferase 11B (putative))
- ZDHHC14 (zDHHC palmitoyltransferase 14)
- ZDHHC16 (zDHHC palmitoyltransferase 16)
- ZDHHC19 (zDHHC palmitoyltransferase 19)
- ZDHHC20 (zDHHC palmitoyltransferase 20)
- ZDHHC24 (zDHHC palmitoyltransferase 24)
- ZDHHC6 (zDHHC palmitoyltransferase 6)

Genes annotated directly: located in, ISS (18):
- PTPRN (protein tyrosine phosphatase receptor type N)
- PICK1 (protein interacting with PRKCA 1)
- FGD6 (FYVE, RhoGEF and PH domain containing 6)
- DNMBP (dynamin binding protein)
- B4GALNT1 (beta-1,4-N-acetyl-galactosaminyltransferase 1)
- RAB11FIP5 (RAB11 family interacting protein 5)
- OCIAD2 (OCIA domain containing 2)
- ATP1A1 (ATPase Na+/K+ transporting subunit alpha 1)
- OCIAD1 (OCIA domain containing 1)
- PDE3B (phosphodiesterase 3B)
- CLU (clusterin)
- FZD9 (frizzled class receptor 9)
- TENM1 (teneurin transmembrane protein 1)
- FGD2 (FYVE, RhoGEF and PH domain containing 2)
- ATL1 (atlastin GTPase 1)
- FGD3 (FYVE, RhoGEF and PH domain containing 3)
- FGD4 (FYVE, RhoGEF and PH domain containing 4)
- PDE2A (phosphodiesterase 2A)

Genes annotated directly: is active in, IBA | located in, IDA; IEA (14):
- YIPF1 (Yip1 domain family member 1)
- ZFPL1 (zinc finger protein like 1)
- WDR44 (WD repeat domain 44)
- CAV1 (caveolin 1)
- PLEKHA3 (pleckstrin homology domain containing A3)
- RAB27B (RAB27B, member RAS oncogene family)
- KIAA0319L (KIAA0319 like)
- OSBPL9 (oxysterol binding protein like 9)
- YIPF3 (Yip1 domain family member 3)
- TRIP11 (thyroid hormone receptor interactor 11)
- ENTPD6 (ectonucleoside triphosphate diphosphohydrolase 6)
- TMF1 (TATA element modulatory factor 1)
- C11orf24 (chromosome 11 open reading frame 24)
- GCC1 (GRIP and coiled-coil domain containing 1)

Genes annotated directly: located in, IDA; IEA (51):
- SCOC (short coiled-coil protein)
- FURIN (furin, paired basic amino acid cleaving enzyme)
- TVP23C (trans-golgi network vesicle protein 23 homolog C)
- DPY30 (dpy-30 histone methyltransferase complex regulatory subunit)
- NUCB2 (nucleobindin 2)
- FCMR (Fc mu receptor)
- TBC1D23 (TBC1 domain family member 23)
- TBC1D14 (TBC1 domain family member 14)
- HID1 (HID1 domain containing)
- ARFGEF2 (ARF guanine nucleotide exchange factor 2)
- ERGIC2
- JAKMIP2 (janus kinase and microtubule interacting protein 2)
- ATP7B (ATPase copper transporting beta)
- RER1 (retention in endoplasmic reticulum sorting receptor 1)
- AP1AR (adaptor related protein complex 1 associated regulatory protein)
- CHST2 (carbohydrate sulfotransferase 2)
- BLZF1 (basic leucine zipper nuclear factor 1)
- APBA1 (amyloid beta precursor protein binding family A member 1)
- RAB31 (RAB31, member RAS oncogene family)
- YIPF4 (Yip1 domain family member 4)
- AP1S1 (adaptor related protein complex 1 subunit sigma 1)
- STMN3 (stathmin 3)
- NSG2 (neuronal vesicle trafficking associated 2)
- CDH1 (cadherin 1)
- EBAG9 (estrogen receptor binding site associated antigen 9)
- GLG1
- GGA3
- DDI2 (DDI proteasomal shuttling factor 2)
- BST2 (bone marrow stromal cell antigen 2)
- AP1B1 (adaptor related protein complex 1 subunit beta 1)
- ABCA7 (ATP binding cassette subfamily A member 7)
- NUCB1 (nucleobindin 1)
- LRBA (LPS responsive beige-like anchor protein)
- CD74 (CD74 molecule)
- MAN2A1 (mannosidase alpha class 2A member 1)
- OSBP (oxysterol binding protein)
- YIPF5 (Yip1 domain family member 5)
- WIPI1 (WD repeat domain, phosphoinositide interacting 1)
- BIRC6 (baculoviral IAP repeat containing 6)
- SLC35H1 (solute carrier family 35 member H1)
- SCAMP2 (secretory carrier membrane protein 2)
- COPG1 (coat protein complex I subunit gamma 1)
- TJAP1 (tight junction associated protein 1)
- KLHL20 (kelch like family member 20)
- CCDC91 (coiled-coil domain containing 91)
- GGA2
- KDELR1 (KDEL endoplasmic reticulum protein retention receptor 1)
- AP1S2 (adaptor related protein complex 1 subunit sigma 2)
- TVP23B (trans-golgi network vesicle protein 23 homolog B)
- DNAAF6 (dynein axonemal assembly factor 6)
- RHBDD2 (rhomboid domain containing 2)

Genes annotated directly: is active in, IEA | located in, IEA (5):
- HS6ST3 (heparan sulfate 6-O-sulfotransferase 3)
- HS2ST1 (heparan sulfate 2-O-sulfotransferase 1)
- HS6ST1 (heparan sulfate 6-O-sulfotransferase 1)
- HS3ST1 (heparan sulfate-glucosamine 3-sulfotransferase 1)
- HS6ST2 (heparan sulfate 6-O-sulfotransferase 2)

Genes annotated directly: is active in, IBA | located in, ISS; IEA (9):
AKR7A2 B4GALT5 GASK1A GLCE MOSMO PREPL RABAC1 SLC39A11 STK16

Genes annotated directly: located in, ISS; IEA (49):
- GARIN1B
- SLC35A4 (solute carrier family 35 member A4)
- SPAG17 (sperm associated antigen 17)
- ADCY3 (adenylate cyclase 3)
- FHDC1 (FH2 domain containing 1)
- CORO7 (coronin 7)
- RAB3B (RAB3B, member RAS oncogene family)
- VPS13A (vacuolar protein sorting 13 homolog A)
- PITPNB (phosphatidylinositol transfer protein beta)
- GJA1 (gap junction protein alpha 1)
- LPCAT1 (lysophosphatidylcholine acyltransferase 1)
- PLEKHM3 (pleckstrin homology domain containing M3)
- NIPAL1 (NIPA like domain containing 1)
- UBXN2A (UBX domain protein 2A)
- MMGT1 (membrane magnesium transporter 1)
- CACFD1 (calcium channel flower domain containing 1)
- NAPG (NSF attachment protein gamma)
- SYN1 (synapsin I)
- PDGFRA (platelet derived growth factor receptor alpha)
- GBA1 (glucosylceramidase beta 1)
- PKD2 (polycystin 2, transient receptor potential cation channel)
- FTCD (formimidoyltransferase cyclodeaminase)
- PRNP (prion protein (Kanno blood group))
- FGD5 (FYVE, RhoGEF and PH domain containing 5)
- SUN5 (Sad1 and UNC84 domain containing 5)
- VPS45 (vacuolar protein sorting 45 homolog)
- RUSC1 (RUN and SH3 domain containing 1)
- GIMAP8 (GTPase, IMAP family member 8)
- LFNG (LFNG O-fucosylpeptide 3-beta-N-acetylglucosaminyltransferase)
- PKHD1 (PKHD1 ciliary IPT domain containing fibrocystin/polyductin)
- CHRNA3 (cholinergic receptor nicotinic alpha 3 subunit)
- SGCE (sarcoglycan epsilon)
- PKDCC (protein kinase domain containing, cytoplasmic)
- POSTN (periostin)
- FGD1 (FYVE, RhoGEF and PH domain containing 1)
- COLEC10 (collectin subfamily member 10)
- GARIN1A
- PTGDS (prostaglandin D2 synthase)
- TTC3 (tetratricopeptide repeat domain 3)
- IFT20 (intraflagellar transport 20)
- GANAB (glucosidase II alpha subunit)
- TENM2 (teneurin transmembrane protein 2)
- PKD1 (polycystin 1, transient receptor potential channel interacting)
- GARIN3
- GARIN5A
- GABARAPL1 (GABA type A receptor associated protein like 1)
- MAPK8IP3 (mitogen-activated protein kinase 8 interacting protein 3)
- GRB2 (growth factor receptor bound protein 2)
- ZDHHC5 (zDHHC palmitoyltransferase 5)

Genes annotated directly: is active in, IBA | located in, IDA (15):
- RAB1B (RAB1B, member RAS oncogene family)
- B4GALT2 (beta-1,4-galactosyltransferase 2)
- ITM2C (integral membrane protein 2C)
- TPST1 (tyrosylprotein sulfotransferase 1)
- SLC29A3 (solute carrier family 29 member 3)
- GASK1B
- CLCN5 (Cl-/H+ antiporter 5)
- ITM2B (integral membrane protein 2B)
- B4GALNT3 (beta-1,4-N-acetyl-galactosaminyltransferase 3)
- PSMG1 (proteasome assembly chaperone 1)
- HEATR5B (HEAT repeat containing 5B)
- B4GALT4 (beta-1,4-galactosyltransferase 4)
- TRAPPC12 (trafficking protein particle complex subunit 12)
- MALRD1 (MAM and LDL receptor class A domain containing 1)
- GALNT11 (polypeptide N-acetylgalactosaminyltransferase 11)

Genes annotated directly: is active in, IBA | located in, IEA (21):
ZDHHC23, MGAT5B, FAIM2, RAB2A, SCRG1, RAB18, YIPF2, VAMP7, APLP1, RAB27A, OSBPL11, NDST2, IFT57, MGAT5, TMED5, RNF128, GPR107, GRINA, CDC50A, PLA2G4A, RAB41

Genes annotated directly: is active in, IBA; IEA | located in, IEA (6):
- CHSY1 (chondroitin sulfate synthase 1)
- CSGALNACT1 (chondroitin sulfate N-acetylgalactosaminyltransferase 1)
- CSGALNACT2 (chondroitin sulfate N-acetylgalactosaminyltransferase 2)
- NDST1 (N-deacetylase and N-sulfotransferase 1)
- CHPF (chondroitin polymerizing factor)
- CHSY3 (chondroitin sulfate synthase 3)

Genes annotated directly: is active in, IEA (5):
- CHST7 (carbohydrate sulfotransferase 7)
- ARMH3 (armadillo like helical domain containing 3)
- B3GAT2 (beta-1,3-glucuronyltransferase 2)
- DPAGT1 (dolichyl-phosphate N-acetylglucosaminephosphotransferase 1)
- CHST3 (carbohydrate sulfotransferase 3)

Shown not to apply (7):
- CRHBP (corticotropin releasing hormone binding protein): located in, IDA PMID:21624661
- RAB13 (RAB13, member RAS oncogene family)
- RUBCN (rubicon autophagy regulator): colocalizes with, IDA PMID:19270696
- SLC30A8 (solute carrier family 30 member 8)
- TMEM192 (transmembrane protein 192): located in, IDA PMID:20370317
- TSC2 : located in, IDA PMID:10585443
- WDR81 (WD repeat domain 81): located in, IDA PMID:28404643

Complexes and other annotated entities (11):
- ATP9A-DOP1B-MON2, golgi transporter complex: located in, NAS PMID:30213940
- DOP1A-MON2, golgi-endosome traffic complex: located in, IDA PMID:31324769
- SREBP-SCAP transcription regulator complex, SREBF2 variant: located in, NAS PMID:23564452
- HAS1-HAS2 hyaluronan biosynthesis complex: located in, IPI PMID:25795779
- HAS1-HAS3 hyaluronan biosynthesis complex: located in, IPI PMID:25795779
- HAS1 hyaluronan biosynthesis complex: located in, IPI PMID:25795779
- N-acetylglucosamine-1-phosphotransferase complex: located in, IDA PMID:27038293
- SREBP-SCAP transcription regulator complex, SREBF1 variant: located in, NAS PMID:23564452
- HAS2 hyaluronan biosynthesis complex: located in, IPI PMID:25795779
- HAS2-HAS3 hyaluronan biosynthesis complex: located in, IPI PMID:25795779
- HAS3 hyaluronan biosynthesis complex: located in, IPI PMID:25795779

GO term: Golgi apparatus
A membrane-bound cytoplasmic organelle of the endomembrane system that further processes the core oligosaccharides (e.g. N-glycans) added to proteins in the endoplasmic reticulum and packages them into membrane-bound vesicles. The Golgi apparatus operates at the intersection of the secretory, lysosomal, and endocytic pathways.
Identifier: GO:0005794
Synonyms: Golgi complex
Parent terms: is a intracellular membrane-bounded organelle; part of cytoplasm; part of endomembrane system
Child terms with annotated genes: Golgi membrane (728); GARP complex (5); Golgi lumen (108); cis-Golgi network (85); COG complex (10); COPI vesicle coat (13); clathrin coat of trans-Golgi network vesicle (19); Ric1-Rgp1 guanyl-nucleotide exchange factor complex (2); Golgi-associated vesicle lumen (1); Golgi apparatus subcompartment (408); postsynaptic Golgi apparatus (7); TRAPPII protein complex (12); TRAPPIII protein complex (12)
